Compound: methazolamide
Species: Homo sapiens
Database: DrugCentral

Targets (12):
- CA1 (carbonic anhydrase 1): inhibitor; mechanism of action; pKi 7.85; enzyme
- CA12 (carbonic anhydrase 12): pKi 8.47; enzyme
- CA13 (carbonic anhydrase 13): pKi 7.72; enzyme
- CA14 (carbonic anhydrase 14): pKi 7.37; enzyme
- CA2 (carbonic anhydrase 2): inhibitor; mechanism of action; pKi 8.05; enzyme
- CA3 (carbonic anhydrase 3): pKi 8.96; enzyme
- CA4 (carbonic anhydrase 4): inhibitor; mechanism of action; pKi 6.62; enzyme
- CA5A (carbonic anhydrase 5A): pKi 7.19; enzyme
- CA5B (carbonic anhydrase 5B): pKi 7.21; enzyme
- CA6 (carbonic anhydrase 6): pKi 8; enzyme
- CA7 (carbonic anhydrase 7): inhibitor; mechanism of action; pKi 8.68; enzyme
- CA9 (carbonic anhydrase 9): pKi 7.57; enzyme
